Gene set: DNA binding (GO:0003677)
Species: Caenorhabditis elegans
Database: WormEnrichr library GO Molecular Function GeneRIF Predicted zscore
Set type: genes predicted for the term from their co-expression with genes already linked to it

Genes (200):
aap-1, adr-1, ani-1, apc-1, apc-17, apr-1, aspm-1, athp-1, athp-2, atm-1, attf-2, B0511.12, bltp-2, bmk-1, brc-1, brf-1, C06A5.3, C32D5.10, C41D11.3, C49F5.6, C50B6.3, C50F2.2, capg-1, ccep-97, cdc-5L,
cdl-1, cdt-2, ced-4, ced-9, cfp-1, citk-1, citk-2, clk-2, clsp-1, ctf-4, ctr-9, cyk-4, D1044.6, daf-18, dcap-2, dcr-1, dna-2, dnsn-1, dog-1, dpy-26, drsh-1, dscc-1, duo-3, efl-1, emb-5,
evl-14, F12F6.1, fcd-2, gcn-2, gei-6, gex-3, gfl-1, gldr-2, glp-1, gon-4, gsox-1, hcp-1, hcp-4, hcp-6, hel-1, him-1, hira-1, hrpk-2, hsr-9, icp-1, ints-2, ints-4, ints-7, isw-1, jhdm-1,
jmjd-2, kle-2, klp-19, knl-2, lag-1, let-418, lex-1, lin-13, lin-35, lin-49, lin-54, lin-65, lsd-1, mat-1, mbtr-1, mcm-10, mcm-3, mcm-7, mel-28, mes-4, met-2, mip-2, mog-7, mre-11, msh-6,
mtr-4, ndc-80, nefr-1, nfi-1, nmy-2, nop-1, npp-10, npp-14, npp-15, npp-21, npp-3, npp-5, npp-6, npp-8, nrd-1, orc-1, orc-4, pbrm-1, pcaf-1, pcmd-1, phf-10, pig-1, plk-1, pola-1, pold-1,
pole-1, polq-1, ppm-1.D, pqe-1, pqn-59, prp-8, rad-50, rad-54.L2, rae-1, rbr-2, rcor-1, rgr-1, rha-1, rict-1, rif-1.1, rig-4, rnr-1, rod-1, rpb-2, rrf-3, rsa-2, rtel-1, sas-1, scc-1, scc-3,
set-2, set-21, set-5, sftb-1, sgo-1, sin-3, smc-3, smc-4, smc-5, smc-6, smgl-2, smrd-1, snpc-4, spdl-1, spr-5, spt-16, srgp-1, stip-1, sumv-1, sup-17, sur-2, swsn-4, swsn-7, swsn-9, T16G12.6,
taf-1, tbck-1, teg-4, thoc-2, tim-1, top-2, trcs-2, tres-1, trr-1, ubr-5, ulp-1, ulp-2, unc-40, unc-59, unc-71, usp-48, xpc-1, xpo-1, Y119C1A.1, Y34D9A.3, ythc-2, zen-4, ztf-18, ztf-8, zyg-9
